Interleukin-31 (IL31)
Therapeutic Target Database, clinical trial target

Gene: IL31
Synonyms: Interleukin31; IL-31
Class: Cytokine: interleukin
Function: May function in skin immunity. Enhances myeloid progenitor cell survival in vitro. Induces RETNLA and serum amyloid A protein expression in macrophages. Activates STAT3 and possibly STAT1 and STAT5 through the IL31 heterodimeric receptor composed of IL31RA and OSMR.

Drugs by highest clinical status
Phase 1: KPL-716 (inhibitor)
